Jensen TISSUES
Organism: Homo sapiens
Source: Enrichr
Each entry lists genes or proteins expressed in a tissue or cell type.

Neuroendocrine_tumor_cell_line: CHGA, S100A3, ZBTB17, STC1, CCK, PLCB3
Neurohemal_organ: SKIC3, NPS, ATAT1, CCL13, NPFF, UTS2
Novikoff_hepatoma_cell: TRIO, RNASET2, SNORA44, 28S, RN7SL1, SNORD3, H1-6
Nucleus_accumbens: BTF3, GPSM1, HOMER2, DLST, ADCY5
OCI-AML3_cell: NPM1, RB1CC1, NUP88, XAF1, HSA-MIR-10A-5P, RUNX2
OE-21_cell: FAM162A, MMP23B, CMKLR1, FAIM, MMP21
OVCA-5_cell: IMPDH1, HSA-MIR-509-3P, IMPDH2, TAP2, QPCT
Occipital_pole: NECAB3, NECAB2, NECAB1, PJA1, GPR61
Olfactory_nerve: OMP, TH, CHL1, ANOS1, DHX29, GNRH1
Oliva: SEC14L2, PXDN, GRID2, TRIP13, OLIG3, TTC19, TSEN54
Omasum: RNF144B, SLC16A1, EXOSC9, STON1, NDUFV2
Optic_lobe: IGLL5, SGPL1, SEMG1, ISL2, DSC3
Oral_cell_line: HDGF, HMGB2, LDOC1, MCL1, SRPK2
Oral_epithelial_cell: SPATS2, MIR611, SNORD12, HSA-MIR-585-3P, STOX2
Oropharyngeal_cancer_cell: SIAH1, PRKCG, RFC4, E2F2, KLK6, DEK, NASP, MYBL2
Osseous_plate: ENTPD1, ACOT11, MSX2, TRIM33, TBX4
Osteoclast_stem_cell: CSF1, ACP5, TNFSF11, NFATC2IP, NFATC1, TNFRSF11B
Ovarian_cyst: MOB1B, SEH1L, RMI2, POLD2, CEACAM5, AMH, CYP19A1, GNRH1
Oviductal_fluid: OVGP1, HYI, SPACA4, HAS3, GAB3
PANC-1_cell: MRPL23-AS1, DYRK1B, CHMP1A, C7orf57, MIR1291
PC-12D_cell: PTPRZ1, RAB8A, NGF, PTPRG, FRK
PC-14_cell: HS3ST3A1, GNAS-AS1, TUT7, PCSK7, ACTR3B, ACTR10, ACTR3C
PC-J_cell: SPDEF, PSCA, NCOA4, AMBP, MGAT5, RAN
PC3-MM2_cell: RPS6KA1, RPS6KA3, RPS6KA2, CDC25B, CDC25C
PLC-PRF-5_cell: DUSP21, SLC30A9, ARHGEF39, COMMD7, ASGR2
PR_cell: PID1, RD3, NCOA1, TNFAIP2, ACTR1A
Palisade_parenchyma: GRHPR, MT-TR, TRS-AGA2, GSX1, MT-TG, SLC39A2, EIF3E
Palpus: ALPP, MT-CO1, VSIR, SLPI, SGO1, PARVA
PanIN_cell: TRIM29, S100A2, RREB1, HRAS, KRAS
Pancreatic_acinar_cell: RAB3D, VAMP8, IFITM1, ZG16, RAB27B, BHLHA15
Pancreatic_ductal_adenocarcinoma_cell: MAML3, HSA-MIR-367-3P, ADCY2, HSA-MIR-23A-3P, TMEM92
Paneth_cell: ORMDL3, GFI1, DEFA3, DEFA4, DEFA1B
Parotid_acinar_cell: AHCYL2, MYRIP, SCAMP2, STX3, RAB33A, TBC1D10A, SYTL4, NUBP2
Pectoral_muscle: TAPT1, TRAPPC8, ASB15, COL20A1, TLL1, MRPL33, GGA1, MARCHF4
Pedal_ganglion: NDUFA9, POR, SNAI2, MNX1, KRT86
Pek: MTPN, ZNF384, PENK, PPP1R15A, CREB3L3, CELSR3
Pericardial_fluid: HSA-MIR-3184-3P, EDN1, MB, TNNI3, HSA-MIR-3184-5P, NSRP1
Pericarp: TAF13, TIPRL, IQUB, CA5A, RNASE8, CMTR2, TRD-GTC9
Perilymphatic_space: SPESP1, XK, MARVELD2, ILDR1, ILDR2, SRRM2
Perineurium: NGFR, DHH, HSA-MIR-183-3P, ENO2, NGF
